Organism: Homo sapiens
Source: Harmonizome dataset HMDB Metabolites of Enzymes
Set type: metabolite
Association: protein-metabolite associations by manual literature curation
Measurement: association by literature curation

Genes (34):
LIPA, APOC3, CETP, APOA1, MOGAT2, CPT1B, SLC27A1, LIPE, LPL, APOA4, DGAT2, P4HB, APOB, CEL, PNPLA4, PNLIP, CPT1A, LIPG, PNPLA3, MOGAT1, PNLIPRP1, MOGAT3, APOA5, LIPF, CD36,
CES1, MTTP, APOE, DGAT1, PLB1, CPT2, PNLIPRP2, LIPC, MGLL

Gene list: TG(20:3(5Z,8Z,11Z)/22:6(4Z,7Z,10Z,13Z,16Z,19Z)/18:3(9Z,12Z,15Z))
Link: http://www.hmdb.ca/metabolites/HMDB51384
